Disease: developmental and epileptic encephalopathy 71
Species: Mus musculus
Database: Alliance of Genome Resources disease annotations
Description: A developmental and epileptic encephalopathy characterized by early neonatal refractory seizures, respiratory failure, structural brain abnormalities and cerebral edema, with death within weeks after birth that has material basis in homozygous or compound heterozygous mutation in GLS on chromosome 2q32.2.
Identifier: DOID:0112207
Synonyms: DEE71; early infantile epileptic encephalopathy 71; EIEE71; glutaminase deficiency with neonatal epileptic encephalopathy
Parent terms: is a early infantile epileptic encephalopathy; is a autosomal recessive disease; is a developmental and epileptic encephalopathy; is a neonatal respiratory failure
Evidence codes: IEA electronic annotation

Associated genes (2):
- Gls (glutaminase): implicated via orthology, IEA based on GLS (Hsa), Gls (Dme)
- Gls2 (glutaminase 2 (liver, mitochondrial)): implicated via orthology, IEA based on Gls (Dme)
